Organism: Homo sapiens
Source: Rat Genome Database disease ontology annotations
Evidence codes: EXP inferred from experiment; IEP expression pattern

Genes annotated directly (4):
- BCL2 (BCL2 apoptosis regulator): EXP from CTD PMID:16450387
- CSF3 (colony stimulating factor 3): EXP from CTD PMID:7543699
- SNRPD3 (small nuclear ribonucleoprotein D3 polypeptide): severity, IEP PMID:20165692
- TNF (tumor necrosis factor): EXP from CTD PMID:16767912

Further genes annotated to more specific terms (198):
ACVR1 ADA ALK AMHR2 ANGPT2 ANTXR1 ANTXR2 APC AR ARID1A ASPSCR1 ASXL2 BAK1 BAP1 BAX BCL2L1 BCOR BET1L BMP2 BRAF BRCA2 BRD4 BRD7 BRF1 BUB1B
CAD CAV1 CBL CCN1 CCN2 CCND1 CCNG1 CD44 CDC73 CDKN2A CFTR CHEK2 CNR1 COL4A1 COL4A2 COL4A5 COL4A6 COL6A3 COMT CREB1 CSNK2B CTCF CTNNB1 CXCR4 DAPK1
DICER1 DLL4 DMD EGFR EHMT1 EIF2AK4 EP300 EPAS1 ESR1 EZH2 FANCM FASLG FAT4 FBXW7 FGD1 FGF1 FGF2 FGF7 FGFR1 FGFR4 FH FLT1 FLT4 FOXO1 FZD2
GNA11 GNAS GPER1 GRM1 GSTM5 H3-3A H3-3B HEY1 HIF1A HMGA1 HMGA2 HNF1B HNRNPM IGF2 IGFBP6 INHBA IRS1 KAT6A KAT6B KDR KIF1A KIF5C KIT KLRK1 KMT2A
KMT5A KRAS LNPEP LRP1B MAP2K1 MAP3K3 MED12 MEN1 MFHAS1 MIR222 MKI67 MMP2 MMP21 MMP3 MSH6 MT-TK MTAP MTOR MYC MYH9 MYOD1 NAB2 NDRG1 NF1 NOS3
NOTCH1 NOTCH3 NOTCH4 NPC1 NRAS NTM NUAK1 OGT PARP1 PAX3 PAX7 PCNA PCP4 PDGFA PDGFB PDGFRA PDGFRB PIK3CA PIK3R1 PLAG1 PMS2 POMC PPARGC1A PTCH1 PTEN
PTGER3 PTGS2 PTK2 PTMA PTPN11 PTPRS RAD21 RAF1 RBM10 RECQL4 REST RRAS2 SATB2 SDHA SDHB SDHC SERPINE1 SETD2 SFRP1 SLC17A5 SLC18A1 SLC2A1 SLC67A1 SMAD3 SMARCA4
SMO SPRED1 STAT6 SUFU TERT TGFBR1 TIMM10 TNRC6B TP53 TP73 TRIT1 TSC1 TSC2 USP18 VEGFA VHL WNT5B WNT7A WWTR1 XRCC1 XRN2 YAP1 ZDBF2

Disease: Soft Tissue Neoplasms
Neoplasms of whatever cell type or origin, occurring in the extraskeletal connective tissue framework of the body including the organs of locomotion and their various component structures, such as nerves, blood vessels, lymphatics, etc.
Identifier: DOID:9007429
Synonyms: Soft Tissue Neoplasm
Parent terms: is a Connective and Soft Tissue Neoplasms
Child terms with annotated genes: Vascular Neoplasms (1); Muscle Tissue Neoplasms (201)
